Organism: Homo sapiens
Source: Orphanet rare diseases and associated genes

Associated genes (5):
- TBK1 (TANK binding kinase 1): major susceptibility factor, PMID:22851595
- TRAF3 (TNF receptor associated factor 3): major susceptibility factor, PMID:20832341
- TICAM1 (TIR domain containing adaptor molecule 1): major susceptibility factor, PMID:22105173
- TLR3 (toll like receptor 3): major susceptibility factor, PMID:17872438
- UNC93B1 (unc-93B1 regulator of TLR signaling): major susceptibility factor, PMID:16973841

Disease: Herpes simplex virus encephalitis
A rare disorder caused by infection of the central nervous system by Herpes simplex virus (HSV) that could have a devastating clinical course and a potentially fatal outcome particularly with delay or lack of treatment. This disorder often involves the frontal and temporal lobes, usually asymmetrically, resulting in personality changes, cognitive impairment, aphasia, seizures, and focal weakness.
Identifier: ORPHA:1930
Parent terms: is a Genetic susceptibility to infections due to particular pathogens; is a Infectious disease with epilepsy; is a Infectious encephalitis; is a Infectious disease with dementia
